# GAMG_CENTRAL_NERVOUS_SYSTEM

Organism: Homo sapiens
Source: Harmonizome dataset CCLE Cell Line Proteomics
Set type: cell line
Association: gene-cell line associations by differential expression of genes across cell lines
Measurement: protein expression by mass spectrometry

Glioblastoma cell line (Cancer Cell Line Encyclopedia)

Genes (343):
GATC, WDR18, SS18, MCRS1, FAM234B, IMMP1L, MRPL21, MEGF9, SIPA1, MRPS34, SAMD9, ZRSR2, ZC3H4, CABIN1, GHDC, LEO1, SUMF1, INTS9, CDC123, ADNP2, APC, TRIR, PRPF38B, EIF3J, PPIL2,
GMFG, CEP135, SPCS1, TMEM45B, GART, APP, SLC30A6, POT1, NME6, MMGT1, TIMM29, NEDD4, SMG5, IKZF1, DPP7, CXorf38, KLF3, WASHC5, PECAM1, CYTH3, ANKRD28, BMP1, ZNF827, P4HTM, GOLGB1,
LOX, NAV1, ERC1, ULBP1, DNMBP, INTS12, GAN, SNX12, SLC27A1, DHRS4L1, TCF3, MTHFS, TTN, CDK9, FAM76A, CAMK1, TMF1, CEP128, RC3H2, MAGT1, TPP1, CAT, MRPL44, RANGRF, PPP1R1B,
SCO2, TMEM41A, DMAP1, GPATCH2, SCN11A, STAG1, DHX35, ZMYM2, CHD2, PDCD4, GPT2, JADE3, ARHGAP1, PUS1, CEACAM6, C3orf38, EXOSC4, UTP15, EED, DNAJC5, SRSF8, LMBRD2, HBA1, TP53BP1, MARCHF5,
TCHP, MRPL18, SLPI, HYAL1, PRPF19, ZNF121, CLCN7, PDS5B, MBD2, PNISR, LRRC42, OPTN, BLOC1S5, SACS, ACSF3, MRPL27, OGDH, C2orf68, BACH2, CPD, LAMC1, CLDN7, HOMER2, POLR1F, KIF22,
HTATSF1, ALDH4A1, MARK2, DPH2, SP2, HPCAL1, ZNF654, FRMD5, ACYP1, BRD9, AP1M1, SMARCAL1, UQCRFS1, CNOT9, HNRNPD, LMO7, PLEC, PAK1IP1, HMGCS1, GBA2, WDR91, CSNK1G3, NUCLEOLIN, ACAD8, TEX10,
POLRMT, TSPAN1, MFAP1, AKR1B10, TMEM11, GPBP1L1, ZNF597, PIN1, EMD, RRM2B, MTIF3, GPBP1, LUM, FAM107B, RAB17, MTMR2, CDCA8, ARPC4, ZC3H7B, IFT20, CNOT8, ZNHIT6, ILF3, VCP, H1-4,
MYH9, HSD17B2, LY75, VPS4A, ACTA2, APLF, TIA1, CALR, SACM1L, ZBTB21, SUN2, GMDS, COX7C, POLR2I, TEAD2, SAR1B, UBA1, PLEKHH3, NDUFA6, MAEA, SACK1H, MAPRE1, NT5DC3, COX7B, CHPF,
TFDP2, RAB5A, NFXL1, HELLS, ITGA3, APOBEC3C, ACTL6A, NXT2, VPS25, ERO1B, PRSS8, ZC3H13, LRRFIP2, ALG1, HADHA, TPM3, SMARCAD1, CUX1, LARP4, BCOR, POLR3C, BTD, TUBB3, TAF6L, SDAD1,
CROCC, CAMK2G, DXO, PRRC2C, PKM, RELCH, CASP2, MDH2, PBK, TM9SF3, LEF1, PARK7, PCCB, YWHAH, PRRC2B, DCP2, UBIAD1, DDX3X, BLTP3A, KLK6, P3H1, STAT5B, MYCBP2, ATG7, CWC25,
MRPS14, CAND2, ICAM2, ITGB1, CASP9, MCM2, RAB11FIP4, PPIP5K1, PABPC1, POLB, MYO19, VCPIP1, ANKRD27, LSM14A, EIF2AK3, SOD2, HNRNPH3, ST3GAL4, GLA, USP33, LGALS9, HSPD1, FAU, ACSS1, ADK,
TAGLN2, NDC1, MKI67, H2BC14, GTF3C3, SYMPK, ELOB, THUMPD1, GPX1, PAXBP1, FHIT, LIG1, H3C1, SPTLC1, NELFA, HSD17B12, MAPK14, ZNF362, C12orf57, CNOT4, DIAPH3, TRA2A, CTHRC1, FKBP7, MYADM,
ETNK1, PNPLA8, SUMO3, SH3GL1, PLXNB3, PITPNM1, NASP, ERP29, DPEP1, ZNF207, NDUFV1, RBM26, BLM, ARPC1A, RPS13, FAM111A, ZNF598, PLOD1, MUC1, CTNND1, SET, ISG20L2, ZFAND5, APRT, GOLGA2,
DNTTIP1, ACSL5, SCRIB, ZNF668, UBE2F, IBA57, NFATC4, SASH3, OSTF1, KDM5A, PTPRB, CBR1, PNP, DNPH1, SRRM2, FOXRED1, ACAP2, MYL6

Link: https://depmap.org/portal/cell_line/GAMG_CENTRAL_NERVOUS_SYSTEM
